microRNA set: peptide alpha-N-acetyltransferase activity
Species: Mus musculus
Database: miEAA, miRPathDB GO Molecular function mature

microRNAs (4):
- mmu-miR-344-3p
- mmu-miR-337-3p
- mmu-miR-344c-3p
- mmu-miR-207
